Organism: Danio rerio
Source: FishEnrichr library GO Biological Process GeneRIF Predicted zscore
Set type: genes predicted for the term from their co-expression with genes already linked to it

Genes (87):
pard6gb prdm5 kdrl lamb1a gata5 egfl7 gas6 hes1 notch1b dlc mcamb tpm4a trpv4 inppl1a fermt2 amotl2a myo1cb kdr heg1 socs3a ehd1b efnb2b rpl36 epas1b kdm6ba
esama yap1 tgfb3 aqp8a.1 kank3 sdc4 foxc1a eng serpine1 sox7 smad1 crip2 creb3l2 ccdc80 ackr3b cdkn1ca cxcl18b pgrmc1 zeb1b rhoua spry4 hoxc9a plod1a tcf21 gata6
jam3b wls cldn5a dll4 vclb krt8 tie1 ednraa flt4 fosl2 ephb4b tmem88a klf17 gadd45ab frem1b il4r.1 dusp6 stab2 acvrl1 piezo1 hspg2 rock2a jdp2b aqp1a.1 robo4
foxc1b itga5 etsrp dpt mmp2 msna igf2b hey2 sox18 klf6a cav1 cdh5

Set: vascular endothelial growth factor receptor signaling pathway (GO:0048010)
